Kerion celsi
Homo sapiens, Enrichr library Rare Diseases GeneRIF ARCHS4 Predictions

Set type: genes associated with a disease
Resource: https://www.ncbi.nlm.nih.gov/gene/about-generif

Genes (200):
ACIN1, ACTN1, ACTN4, ADAM8, ADAR, ADGRE5, AKT1, AKT1S1, ALYREF, ANAPC2, ANKRD52, ANXA11, AP3D1, AP5B1, APH1A, ARAP1, ARAP3, ARHGAP45, ARHGEF1, ARHGEF18, ARRB2, ATAD3A, ATXN2L, ATXN7L3, AXIN1,
BAG6, BAX, BCL9L, BLTP2, CANT1, CAPN1, CAPN15, CAPNS1, CARM1, CCAR2, CCDC71, CENPB, CHPF2, CIC, CNN2, CNOT3, COTL1, CSK, CSNK1G2, CTDSP1, DCAF15, DDX54, DHX34, DHX37, DNM2,
EEF2, EFHD2, EHBP1L1, EIF3B, EIF4G1, ELF4, EML3, ERF, FAM120A, FBRS, FBXL19, FLII, FLNA, FMNL1, GAK, GANAB, GATAD2A, GCN1, GIPC1, GMIP, GNAI2, GNB2, GRK2, GRK6, HDAC7,
HDGF, HDLBP, HNRNPL, HNRNPUL1, IMPDH1, INCENP, INPPL1, INTS1, IRAK1, ISY1-RAB43, KDM5C, KHSRP, KLF16, LASP1, LMNB1, LMNB2, LRP10, LRRC59, MAP3K3, MAPKAPK2, MCL1, MED25, MGAT1, MGAT4B, MOGS,
MSN, MTA2, MYBBP1A, MYH9, MYO1C, MYO9B, MYOF, NACC1, NADK, NBEAL2, NCLN, NDOR1, NDST1, NELFB, NIBAN2, NOP9, OGFR, PACS1, PACSIN2, PBX2, PCNX3, PES1, PHRF1, PIEZO1, PKM,
PKN1, PLCB3, PLXNB2, PNPLA6, PPP1R18, PPP6R1, PRKCSH, PRMT2IP, PRRC2A, PTBP1, PXN, RAB1B, RAB35, RAB5C, RANGAP1, RARA, RAVER1, REXO1, RPS6KA4, RXRA, SART1, SBF1, SBNO2, SCAF1, SDF4,
SEC61A1, SENP3, SEPTIN9, SF3A2, SH3BP1, SH3BP5L, SHC1, SHKBP1, SLC4A2, SMARCD2, SMG5, STAT6, STRN4, SUN2, SUPT6H, SURF4, SYMPK, SZRD1, TAGLN2, TAOK2, TATDN2, TCIRG1, TFE3, TKT, TLN1,
TMEM127, TMEM250, TMEM259, TPD52L2, TRAF7, TRAPPC10, TRAPPC14, TRIM25, TRIM28, TYK2, U2AF2, UBTF, UPF1, VARS1, VASP, VSIR, WDR1, XAB2, XPO6, ZDHHC18, ZDHHC5, ZDHHC7, ZNF598, ZNF865, ZYX
